Gene set: Gonorrhea
Species: Homo sapiens
Database: Enrichr library Jensen DISEASES
Set type: genes associated with a disease
Resource: http://diseases.jensenlab.org/

Genes (15):
ATAD2, CD4, CEACAM1, CSPG5, EXTL3, FUZ, MAP10, MT-TG, MTF2, MTMR12, SCARNA6, SNORD80, TJAP1, VDAC1, WASF3
